Organism: Homo sapiens
Source: miEAA, NPInter mature

microRNAs (1):
- hsa-miR-615-3p

microRNA set: MAPKAPK5
